Organism: Homo sapiens
Source: miEAA, miRTarBase mature

microRNAs (16):
hsa-miR-4690-3p, hsa-miR-6739-3p, hsa-miR-5685, hsa-miR-4677-5p, hsa-miR-2116-5p, hsa-miR-378j, hsa-miR-6875-3p, hsa-miR-4308, hsa-miR-4445-5p, hsa-miR-6779-3p, hsa-miR-140-3p, hsa-miR-6839-5p, hsa-miR-3692-3p, hsa-miR-22-5p, hsa-miR-7156-5p, hsa-miR-4273

microRNA set: NCKAP1L
